# endocytic iron import into cell (GO:0140298)

Organism: Mus musculus
Source: miEAA, GO Annotations indirect mature

microRNAs (1):
mmu-miR-122-5p
